Organism: Macaca mulatta
Source: Gene Ontology annotations
Aspect: molecular function
Evidence codes: IBA biological aspect of ancestor; IEA electronic annotation

Genes annotated directly (3):
- ACAD11: enables, IEA
- ACAD9: enables, IEA
- ACADVL: enables, IEA; IBA

GO term: very-long-chain fatty acyl-CoA dehydrogenase activity
Catalysis of the reaction: a very-long-chain 2,3-saturated fatty acyl-CoA + H+ + oxidized [electron-transfer flavoprotein] = a very-long-chain (2E)-enoyl-CoA + reduced [electron-transfer flavoprotein]. A very long-chain fatty acid has an aliphatic tail containing more than 22 carbons.
Identifier: GO:0017099
Synonyms: very long-chain-acyl-CoA dehydrogenase activity; very-long-chain acyl-CoA dehydrogenase activity
Parent terms: is a acyl-CoA dehydrogenase activity
